Organism: Homo sapiens
Source: Harmonizome dataset DISEASES Text-mining Gene-Disease Association Evidence Scores
Set type: disease
Association: gene-disease associations from automated text-mining of biomedical literature
Measurement: association by text-mining

Genes (119):
BCO1, PLAT, CA4, CAGE1, CA1, SOD2, MBP, MAP2, CAMK2G, ADAMTS18, FOS, SLC12A3, ITGA2B, GRK2, CASP3, PRCP, FERMT2, FABP3, SLC25A16, HSPA1A, AURKC, STK3, DNTT, EIF2AK4, PIR,
DNM2, C1QTNF5, STK26, GPX5, EDA, GPX4, GPX1, ODC1, SCO2, ACO1, XRCC6, RGMB, NAA50, KLKB1, CAT, ABAT, MRS2, PDXK, TJP2, GJA1, F9, BAX, LCK, DIABLO, PANX1,
DHCR24, CALB1, MAP9, PTK2B, BCL2L1, GADD45B, CCL4L2, CCL4L1, SRC, ADORA1, EPO, PGC, TNF, CASP9, ARRB2, PDYN, IL1B, NT5E, GFAP, XDH, TRH, GSR, SOCS2, FKBP1A, PLG,
JUN, PTPN12, PTPRD, ADK, MAOB, NOS2, HSPA4, FOSB, ARRB1, HDC, BDNF, SOD3, SERPIND1, TH, NES, NCOA1, CA3, NGF, A1BG, REN, PLA2G10, XIAP, EIF2S1, MMP9, FGF2,
CASP2, AQP4, PENK, EPB41, CENPV, CBS, PROS1, CSF2, F3, F2, ACHE, P2RX7, NPY, SST, MAPK8, CLDN5, CCL3, RBFOX3, ADCYAP1

Gene list: occlusion precerebral artery
